microRNA set: mir-1299
Organism: Homo sapiens
Source: miEAA, miRBase Family precursor

microRNAs (1):
hsa-mir-1299
